Peripodial membrane medial, Eye
Drosophila melanogaster, singleCellBase

Papers: Identification of genomic enhancers through spatial integration of single-cell transcriptomics and epigenomics
Tissue: Eye

Markers, PMID 32431014 (10):
- Awh (Arrowhead)
- caup (caupolican)
- CG10359 (uncharacterized protein)
- CG15905 (uncharacterized protein)
- CG4766 (uncharacterized protein)
- Dfd (Deformed)
- ImpL2 (Ecdysone-inducible gene L2)
- mab-21 (mab-21)
- Phk-3 (Pherokine 3)
- Spn77Ba (Serpin 77Ba)
